Organism: Homo sapiens
Source: Probes & Drugs

Targets (7):
- L3MBTL1 (L3MBTL histone methyl-lysine binding protein 1): biochemical pActivity 5.6
- HPGD (15-hydroxyprostaglandin dehydrogenase): biochemical pActivity 4.5
- KDM4E (lysine demethylase 4E): biochemical pActivity 4.4
- KMT2A (lysine methyltransferase 2A): biochemical pActivity 4.75
- ALDH1A1 (aldehyde dehydrogenase 1 family member A1): biochemical pActivity 4.5
- MEN1 (menin 1): biochemical pActivity 4.75
- HSD17B10 (hydroxysteroid 17-beta dehydrogenase 10): biochemical pActivity 4.45

Compound: PD233931
